# neuron projection fasciculation

Organism: Bos taurus
Source: Gene Ontology annotations
Aspect: biological process
Evidence codes: IEA electronic annotation

The collection of neuronal projections into a bundle of rods, known as a fascicle.

Genes annotated directly (1):
- EPHA4 (EPH receptor A4): involved in, IEA

Further genes annotated to more specific terms (6):
ARHGAP35, CDK5R1, CRTAC1, EPHB2, MEGF8, RTN4

Identifier: GO:0106030
Parent terms: is a neuron projection development
Child terms with annotated genes: axonal fasciculation (7)
